Organism: Mus musculus
Source: Gene Ontology annotations
Aspect: biological process
Evidence codes: IGI genetic interaction; IMP mutant phenotype

Genes annotated directly (4):
- Pax2 (paired box 2): involved in, IMP PMID:17314325
- Pax8 (paired box 8): involved in, IMP PMID:17314325
- Sox8 (SRY (sex determining region Y)-box 8): acts upstream of or within, IGI with Sox9 (results in formation of early nephron) PMID:21212101
- Sox9 (SRY (sex determining region Y)-box 9): acts upstream of or within, IGI with Sox8 (results in formation of early nephron) PMID:21212101

GO term: metanephric nephron tubule formation
The developmental process pertaining to the initial formation of a metanephric nephron tubule from unspecified parts. A metanephric nephron tubule is an epithelial tube that is part of a nephron in the metanephros.
Identifier: GO:0072289
Parent terms: is a nephron tubule formation; is a metanephric tubule formation; part of metanephric nephron tubule morphogenesis
